Gene set: LAMP5+ NES+ Layer 1-6 GABAergic Neuron CL0000617
Species: Homo sapiens
Database: Enrichr library Azimuth Cell Types 2021
Set type: marker genes of a cell type
Resource: https://azimuth.hubmapconsortium.org/

Genes (10):
C8orf34, CCBE1, EYA4, KCNMB2, KIT, LAMP5, MEIS2, NES, PDGFRA, ROR2
